# ZBTB21 (zinc finger and BTB domain containing 21)

Organism: Homo sapiens
Source: ChEA3 tissue library, hematopoietic
Content: genes co-expressed with the factor in samples of this tissue

Co-expressed genes (300):
LARP7P2 ZRANB3 RP13-1056D16.2 ZNF678 AP000347.4 LRP5L SNX29P2 CTD-2517O10.5 ATP5MFP3 VPS11 RP11-136G2.1 LSP1P1 PRCD RP11-476C8.2 SETDB1 SNX16 ATL2 RP11-319C21.1 NANOG TARS3 AC111200.2 BEST4 GS1-309P15.4 PRRG1 FGF11
LRRC19 SLITRK3 RP11-21C4.5 RP1-276J11.3 NDUFB2P1 RP5-1033H2.1 AC010141.1 IFNA12P YAP1P2 RP11-96J19.4 TSPY1 OR1M4P UTP25 RGPD5 AC079448.1 MED28P4 RP11-13A1.2 IFNA6 RP11-234B24.5 RP3-400B16.2 PPP1CB TMCC1P1 IFNA8 THAP12P9 SLC17A3
RPSAP62 RP11-76H14.2 CTB-60E11.11 CTB-134H23.3 KRT39 VN1R64P ZFP64P1 DONSON CTIF CHRNB3 LRIG2 NDUFA5P12 RPSAP59 PHF13 PIWIL1 PRR19 BICDL1 FNIP1 TRAM1L1 PNRC1 RP11-10G12.2 OR5C1 DLX3 RP11-690I21.3 RP3-472M2.2
AKR1D1 SPCS2P1 EID2 SSR2 RP11-609L23.2 LYSMD3 NAA40 ESR2 RP11-15G8.1 RP11-487E1.2 HOXC12 RPS7P13 RP11-324E6.4 OCLM AC254952.1 ZC3H11B AL365202.1 TNFSF9 RP11-235G24.2 FAM124A LRRC2 AC009237.2 C1QL2 RP11-124D2.7 GCKR
RPSAP43 RP11-318G8.2 NPHP1 C20orf202 OR4G3P OLIG3 AC009541.1 CASP4 EIF1AD RP11-60C6.6 ZFYVE26 CTC-543D15.1 CLK1 RP11-23F23.3 TCF23 OR8S1 C1orf56 SLC2A3 SLC37A3 MUL1 AGAP4 RP11-321C24.4 NDUFA5P1 CA5A RP11-175E9.2
RP11-613F22.7 DPH1 PNCK RP11-632K21.3 TRMT10B MRPS21P1 MLLT3 MIDEAS SHFL OR9Q1 RP11-52B19.10 CCDC57 RP11-46I8.4 SNX29P1 PIGR RP11-127H13.1 RP11-441M10.1 CCND2 RPL23AP16 RAB42P1 RP11-492C2.1 OR1D4 GTF2IP4 ODAD1 RP11-738O11.9
LRRC56 GRK7 DOK6 CTC-281F24.3 RNF2P1 RP11-271K11.5 TLCD2 DENND2A POPDC1 ERN2 SMYD4 CCDC93 ANKRD28 CCDC18 JAK3 TMEM70 THAP12 TMEM191C CD109 SMAD7 BORCS7-ASMT LEP RAB5A SLC68A1 FIGN
RP11-820K3.3 SPTBN1 TSC22D2 RC3H2 ARHGAP21 SEPSECS FAM171B MYO3B ARPC2 GOT1L1 RP11-545E8.1 CHRNB4 RP11-390M11.1 TRAJ23 NF1P5 EGFL8 RP11-234A1.1 SLC28A2 HIF1A PHACTR4 EPS8L1 MYH7B RP11-631M6.2 PTBP2 SLC6A14
RP11-430C1.2 RP11-393K12.4 SKIL NFIB OR1D5 RP1-278E11.3 ZSCAN10 FER1L4 HCG4 IAH1 DOCK5 B3GALT5 CA14 OTUD6A CNOT6L PTRH1 AC073065.3 COQ10B HBP1 SEPTIN14P21 MRPS18BP1 DMBT1L1 RP11-169L17.3 BCAM SERF1B
DTWD1 TXNP6 RP11-380G5.3 FANK1 ELF2 CYP17A1 RP3-423B22.5 MRPS11P1 EEF1A1P38 CYLD RP11-586D19.1 YWHAQP5 CGA TRAV9-2 GREM2 AC243734.1 ADAMTS7P4 MTHFS C18ORF21 RAB6D TMED5 CASTOR2 EXOSC6 RP11-44F14.1 NOG
GBP7 RSL24D1P9 RPL21P6 ADAM1B LNX1 SLC9A3P3 DBR1 RP11-231P20.2 CCDC27 HNRNPH1 KIF25 AC010878.3 RP11-175B9.3 ALDH8A1 ZNG1E CFI NPTXR GXYLT2 TMEM220 STIM1 RERG HAUS1P3 KIR2DL4 LONRF2 SLC12A2
SARM1 PLXNA3 DRAXIN TAT KCTD19 TLE3 CRBN RPL23 AC079250.1 WDR93 FAM197Y4 NRXN1 DRC5 TNNT2 RP11-583F24.4 ZBTB8A HOXA1 ZNF564 IGFL4 PKD2L2 CARD18 BMP7 HNRNPA1P3 NOL9 RHOF
